Organism: Macaca mulatta
Source: Gene Ontology annotations
Aspect: biological process
Evidence codes: IBA biological aspect of ancestor; IEA electronic annotation

Genes annotated directly (1):
- LRCH1 (leucine rich repeats and calponin homology domain containing 1): involved in, IBA; IEA

Genes annotated directly: involved in, IEA (9):
STK39, RHOA, DUSP1, WNK1, FOXC1, SLC12A2, ZC3H12A, OXSR1, DOCK8

Further genes annotated to more specific terms (75):
ACKR1, ACKR2, ACKR3, ACKR4, ARRB2, CCL1, CCL11, CCL13, CCL14, CCL15, CCL16, CCL18, CCL19, CCL2, CCL21, CCL22, CCL23, CCL25, CCL26, CCL3, CCL4L1, CCL5, CCL7, CCL8, CCR1,
CCR10, CCR2, CCR3, CCR4, CCR5, CCR6, CCR7, CCR8, CCR9, CCRL2, CDC20, CX3CL1, CX3CR1, CXCL10, CXCL11, CXCL12, CXCL13, CXCL17, CXCL9, CXCR1, CXCR2, CXCR3, CXCR4, CXCR5, CXCR6,
ENTREP1, GNAI1, GPR25, GPR35, GPR75, JAK2, LOC100423131, LOC100423954, LOC100426537, LOC100430627, LOC114673087, LYN, MAS1, MPL, MRGPRX1, MRGPRX2, PTK2B, RBM15, SH2B3, STAT5A, TFF2, THPO, WBP1L, XCL1, XCR1

GO term: cellular response to chemokine
Any process that results in a change in state or activity of a cell (in terms of movement, secretion, enzyme production, gene expression, etc.) as a result of a chemokine stimulus.
Identifier: GO:1990869
Parent terms: is a cellular response to cytokine stimulus; is a response to chemokine
Child terms with annotated genes: chemokine-mediated signaling pathway (79)
